CNS-5788
Homo sapiens, Probes & Drugs

Targets (10):
- GRIN1 (glutamate ionotropic receptor NMDA type subunit 1): biochemical pActivity 6.63
- GRIN2A (glutamate ionotropic receptor NMDA type subunit 2A): biochemical pActivity 6.63
- GRIN2B (glutamate ionotropic receptor NMDA type subunit 2B): biochemical pActivity 6.63
- GRIN2C (glutamate ionotropic receptor NMDA type subunit 2C): biochemical pActivity 6.63
- GRIN2D (glutamate ionotropic receptor NMDA type subunit 2D): biochemical pActivity 6.63
- GRIN3A (glutamate ionotropic receptor NMDA type subunit 3A): biochemical pActivity 6.63
- GRIN3B (glutamate ionotropic receptor NMDA type subunit 3B): biochemical pActivity 6.63
- SCN1A (sodium voltage-gated channel alpha subunit 1): biochemical pActivity 4.08
- SCN2A (sodium voltage-gated channel alpha subunit 2): biochemical pActivity 4.08
- SCN3A (sodium voltage-gated channel alpha subunit 3): biochemical pActivity 4.08
